PMC7835365-41420 2020 383 MOESM5 ESM.xlsx-161 Up And Down 1 5 FC BT549 MD-Supplementary Table 5 Common Differentially Expressed Genes In MALAT1-KO Models
Homo sapiens, Enrichr library Rummagene signatures

Study: PMC7835365
Set type: gene sets mined from supplementary tables of open-access papers
Resource: https://rummagene.com/

Labelled up (167):
GDF15, PCED1A, H1-3, CEACAM21, APOL6, CTSO, CDK5RAP3, AARS1, TCP11L2, ERAP1, H4C5, HSP90B2P, LAMP3, GPR108, CTNS, H2AC18, EBF4, FAM47E-STBD1, H4C14, ARMCX2, HSP90B1, FAM47E, H4C11, EBI3, EIF1,
LRP1, GBA1, ZSWIM8, C1R, IRF7, TNIP1, NFE2L1, NTN4, NUCB1, H3C15, PLD3, PCK2, ORAI3, IGFBP1, ALDOC, GPSM3, SMIM14, SLX1B, SLX1A, MROH1, H2BC13, H4C4, NMNAT2, TTC17, H4C15,
KRCC1, PSG6, FTH1, EGR1, LTBP3, MT-CO3, GAS2L1, DYSF, SPAG4, H4C2, EDIL3, CEACAM7, METTL27, PSG9, IRF1, ANG, CTSF, H4C8, UCN, EDN1, PLTP, H2AC19, GFPT1, TTLL1, STX16,
H3C14, MT-CO2, GTPBP2, SLC16A13, H4C9, SLC6A9, TSTD1, MMP1, LTB4R, IFITM3, CREBRF, WDR45, BNIP3, MT-ATP8, ODC1, ERO1B, MT-CO1, ZNF76, H4C1, CEACAM5, H4C6, ZSWIM4, PSG1, CTU1, TRAPPC6A,
ENC1, ZHX2, MDK, MXRA8, STAT2, KYNU, LURAP1L, ERN1, SLFN5, PTGS2, NME2P1, PSG3, IRAK2, GAA, COL6A2, OSMR, CYBRD1, PLXNA3, FCGRT, GPNMB, CLDN1, UPK3BL1, PSG8, NEURL2, H4C13,
NUPR1, NDRG1, MT-ND3, LETMD1, H4C16, SCFD2, H4C12, GNPTG, FAM13B, MAP1LC3B2, GRN, MEGF6, NME1-NME2, AKR1B1, OS9, TPP1, H2BC5, PSG4, NME2, SEZ6L2, H3C13, CEACAM1, PSAP, IFITM1, H4C3,
H2AC8, CALCOCO1, TCIRG1, H2AC4, SLC1A4, CEACAM6, H1-5, ID1, BNIP3L, BORCS7, RBCK1, PSG7, THBS1, NATD1, DNAJC3, WIPI1, MAP1LC3B
